Organism: Homo sapiens
Source: Human Phenotype Ontology gene annotations

Genes with this phenotype in their diseases (27):
- GNPTAB (N-acetylglucosamine-1-phosphate transferase subunits alpha and beta): Mucolipidosis type II (ORPHA:576, occasional)
- CACNA1C (calcium voltage-gated channel subunit alpha1 C): neurodevelopmental disorder with hypotonia, language delay, and skeletal defects with or without seizures (OMIM:620029, 1/1)
- GEMIN5 (gem nuclear organelle associated protein 5): neurodevelopmental disorder with cerebellar atrophy and motor dysfunction (OMIM:619333, 13/29)
- EXOSC9 (exosome component 9): pontocerebellar hypoplasia, type 1D (OMIM:618065, 1/3)
- POGZ (pogo transposable element derived with ZNF domain): intellectual disability-microcephaly-strabismus-behavioral abnormalities syndrome (OMIM:616364, 6/11)
- LGI3 (leucine rich repeat LGI family member 3): intellectual developmental disorder with muscle tone abnormalities and distal skeletal defects (OMIM:620007, 3/16)
- PUM1 (pumilio RNA binding family member 1): neurodevelopmental disorder with motor abnormalities, seizures, and facial dysmorphism (OMIM:620719, 1/1)
- BORCS8 (BLOC-1 related complex subunit 8): neurodegeneration, infantile-onset, with optic atrophy and brain abnormalities (OMIM:620987, 1/3)
- COG3 (component of oligomeric golgi complex 3): congenital disorder of glycosylation, type IIbb (OMIM:620546, 2/4)
- SLC4A10 (solute carrier family 4 member 10): neurodevelopmental disorder with hypotonia and characteristic brain abnormalities (OMIM:620746, 6/15)
- PRPS1 (phosphoribosyl pyrophosphate synthetase 1): Lethal ataxia with deafness and optic atrophy (ORPHA:1187, frequent)
- FBXO28 (F-box protein 28): developmental and epileptic encephalopathy 100 (OMIM:619777, 3/9)
- PEX3 (peroxisomal biogenesis factor 3): peroxisome biogenesis disorder 10B (OMIM:617370, 1/1)
- TEFM (transcription elongation factor, mitochondrial): combined oxidative phosphorylation deficiency 58 (OMIM:620451, 1/7)
- NRROS (negative regulator of reactive oxygen species): seizures, early-onset, with neurodegeneration and brain calcifications (OMIM:618875, 5/5)
- LRRC7 (leucine rich repeat containing 7): autosomal dominant intellectual developmental disorder 77 (OMIM:621415, 1/1)
- GOSR2 (golgi SNAP receptor complex member 2): muscular dystrophy, congenital, with or without seizures (OMIM:620166, 1/1)
- DHX9 (DExH-box helicase 9): intellectual developmental disorder, autosomal dominant 75 (OMIM:620988, 2/14)
- UNC80 (unc-80 subunit of NALCN channel complex): hypotonia, infantile, with psychomotor retardation and characteristic facies 2 (OMIM:616801, 6/6)
- LGI1 (leucine rich glioma inactivated 1): developmental and epileptic encephalopathy 121 (OMIM:621475, 1/1)
- NAPB (NSF attachment protein beta): developmental and epileptic encephalopathy 107 (OMIM:620033, 1/1)
- PGBD5 (piggyBac transposable element derived 5): neurodevelopmental disorder with seizures, hypotonia, and variable spasticity (OMIM:621482, 2/10)
- FAM177A1 (family with sequence similarity 177 member A1): neurodevelopmental disorder with white matter abnormalities and gait disturbance (OMIM:621152, 2/2)
- ASCC3 (activating signal cointegrator 1 complex subunit 3): intellectual developmental disorder, autosomal recessive 81 (OMIM:620700, 3/9)
- FNIP1 (folliculin interacting protein 1): immunodeficiency 93 and hypertrophic cardiomyopathy (OMIM:619705, 2/3)
- MPV17 (mitochondrial inner membrane protein MPV17): mitochondrial DNA depletion syndrome 6 (hepatocerebral type) (OMIM:256810, 1/1)
- CWF19L1 (CWF19 like cell cycle control factor 1): autosomal recessive spinocerebellar ataxia 17 (OMIM:616127, 2/2)

Genes in whose patients this phenotype was looked for and not seen (3):
- CRELD1 (CRELD disulfide isomerase 1): Jeffries-Lakhani neurodevelopmental syndrome (OMIM:620771, 0/17)
- SLC30A9 (solute carrier family 30 member 9): psychomotor regression-oculomotor apraxia-movement disorder-nephropathy syndrome (OMIM:617595, 0/1)
- SPINK5 (serine peptidase inhibitor Kazal type 5): Netherton syndrome (OMIM:256500, 0/1)

Phenotype: Appendicular hypotonia
Muscular hypotonia of one or more limbs.
Identifier: HP:0012389
Parent terms: is a Hypotonia
